mRNA binding (GO:0003729)
Saccharomyces cerevisiae, YeastEnrichr library GO Molecular Function 2018

Set type: genes annotated to a Gene Ontology molecular function

Genes (196):
AAG1, ARC15, ARF3, ARP8, BEM2, BFR1, BMS1, BRE5, CBF5, CBP1, CDC33, CFT1, CLU1, CPR1, CRG1, CTH1, CYS4, DBP1, DBP9, DCP1, DCP2, DED1, DFR1, DHH1, DUS3,
EAP1, EBP2, ECM32, EDC1, EDC2, EDC3, GBP2, GCY1, GIS2, GLN4, GRE3, GUS1, HEK2, HRB1, HRP1, HSH155, HSP26, HTS1, IMD2, IMD3, IMD4, JSN1, KRS1, KSP1, LAP3,
LOC1, LSG1, LSM1, LUC7, LYS1, MAK21, MAM33, MAP1, MDH1, MDH3, MER1, MEU1, MEX67, MIP6, MLP1, MPT5, MRD1, MRN1, MRPL23, MRPS18, MSC6, MSS116, MTR4, MUD2, NAB2,
NAB3, NAB6, NAM2, NAM7, NAM8, NAN1, NEW1, NGR1, NIP1, NOC2, NOP4, NOP56, NOP58, NOP7, NOP9, NPL3, NRD1, NSR1, NUG1, PAB1, PAD1, PAP2, PAT1, PBP1, PBP2,
PCF11, PCS60, PES4, PET309, PET54, PFK2, PHO92, PHR1, PIN4, PML1, POL2, POT1, PRE10, PRP43, PRP8, PSP1, PSP2, PUB1, PUF2, PUF3, PUF4, PUF6, PUS1, PWP2, RAT1,
RFA1, RIE1, RLP7, RMD9, RNA14, RNA15, RNP1, RPB2, RPG1, RPL16A, RPL16B, RPL35A, RPL35B, RPS14A, RPS14B, RPS20, RPS26A, RPS26B, RPS5, RQC2, RRP12, RRP5, RSM7, SBP1, SCD6,
SCP160, SCW4, SEN1, SHE2, SHE3, SKI2, SLF1, SLH1, SMD1, SMD3, SNP1, SNU56, SOF1, SPT5, SRO9, SSD1, STE20, STI1, STO1, SUI3, SUP35, SUP45, TEX1, THO2, TIF3,
TIF4631, TIF4632, TIS11, TMA22, TMA46, TYS1, UBP3, UPF3, URB1, UTP20, VMA1, VTC1, VTS1, WHI3, WHI4, XRN1, YGR054W, YHC1, YLL032C, YLR419W, YMR1
